FRMD3 (Homo sapiens): relations recorded in curated interaction databases

FRMD3 interacts with ATP5F1D (IntAct/BioGRID) [PMID 24366813]; ATP5PO (IntAct/BioGRID) [PMID 24366813]; CKAP4 (IntAct/BioGRID) [PMID 28514442]; CMTM7 (IntAct/BioGRID) [PMID 32296183]; COLEC12 (IntAct/BioGRID) [PMID 28514442, 33961781]; CYB5B (IntAct/BioGRID) [PMID 32296183]; FAM234B (IntAct/BioGRID) [PMID 28514442, 33961781]; HNRNPL (BioGRID) [PMID 28611215]; JAGN1 (IntAct/BioGRID) [PMID 32296183]; KLHL15 (IntAct/BioGRID) [PMID 28514442, 33961781]; LARGE2 (IntAct/BioGRID) [PMID 28514442]; LCLAT1 (IntAct/BioGRID) [PMID 28514442, 33961781]; LMBR1 (IntAct/BioGRID) [PMID 28514442]; NRM (IntAct/BioGRID) [PMID 32296183]; OXA1L (IntAct/BioGRID) [PMID 24366813]; PLPP4 (IntAct/BioGRID) [PMID 32296183]; REEP4 (IntAct/BioGRID) [PMID 28514442, 33961781]; SERP1 (IntAct/BioGRID) [PMID 32296183]; SERP2 (IntAct/BioGRID) [PMID 32296183]; SLC35A4 (IntAct/BioGRID) [PMID 32296183]; TMEM201 (IntAct/BioGRID) [PMID 32296183]; TMEM218 (IntAct/BioGRID) [PMID 32296183]; TMEM97 (IntAct/BioGRID) [PMID 32296183]; ZFPL1 (IntAct/BioGRID) [PMID 32296183].